Organism: Xenopus laevis
Source: Alliance of Genome Resources disease annotations
Evidence codes: IEA electronic annotation

Associated genes (2):
- bscl2.L (Berardinelli-Seip congenital lipodystrophy 2 (seipin) L homeolog): implicated via orthology, IEA based on BSCL2 (Hsa)
- bscl2.S (Berardinelli-Seip congenital lipodystrophy 2 (seipin) S homeolog): implicated via orthology, IEA based on BSCL2 (Hsa)

Disease: hereditary spastic paraplegia 17
A hereditary spastic paraplegia that has material basis in mutation in the BSCL2 gene on chromosome 11q12.
Identifier: DOID:0110770
Synonyms: autosomal dominant spastic paraplegia 17; autosomal dominant spastic paraplegia type 17; Silver spastic paraplegia syndrome; Silver syndrome; spastic paraplegia 17; spastic paraplegia-amyotrophy of hands and feet
Parent terms: is a autosomal dominant disease; is a hereditary spastic paraplegia
